MLKL (mixed lineage kinase domain like pseudokinase)
Homo sapiens, KEA3, HIPPIE library

Content: binding partners from HIPPIE

Interacting proteins (19):
ANAPC11, CASP8, CDK1, EFTUD2, GLG1, LRCH3, MLKL, NDUFB7, PARP16, PBX2, PITPNA, RAD18, RIPK1, RIPK3, SNW1, SRA1, THOC3, TRAF2, ZNF281
